# mitotic sister chromatid separation

Organism: Xenopus tropicalis
Source: Gene Ontology annotations
Aspect: biological process
Evidence codes: IBA biological aspect of ancestor; IEA electronic annotation

The process in which sister chromatids are physically detached from each other during mitosis.

Genes annotated directly (2):
- tex14 (testis expressed 14, intercellular bridge forming factor): acts upstream of or within, IEA | involved in, IBA
- ncaph2 (non-SMC condensin II complex subunit H2): involved in, IBA

Identifier: GO:0051306
Synonyms: mitotic sister chromatid resolution; sister chromatid separation during mitosis
Parent terms: is a chromosome separation; is a mitotic cell cycle process; part of mitotic sister chromatid segregation
